microRNA set: KB-1460A1.5
Species: Homo sapiens
Database: miEAA, NPInter mature

microRNAs (4):
hsa-miR-532-3p, hsa-miR-145-3p, hsa-miR-1298-5p, hsa-miR-5195-3p
